Organism: Homo sapiens
Source: Enrichr library Rummagene transcription factors
Set type: gene sets mined from supplementary tables of open-access papers
Resource: https://rummagene.com/

Genes (11):
CHRM5 SLC26A7 ADCY3 GCNT1 CHRM4 GRIA1 GNAI2 DSG2 COL4A1 CFL1 ADCY9

Gene list: PMC3102637-1471-2105-12-99-S2.XLSX-11 Sigpathways In AA P 0 001-Unnamed 15 TEAD1
Study: PMC3102637
